Gene list: positive regulation of cellular response to transforming growth factor beta stimulus (GO:1903846)
Species: Caenorhabditis elegans
Database: WormEnrichr library Coexpression Predicted GO Biological Process 2018
Set type: genes predicted for the term from their co-expression with genes already linked to it

Genes (169):
eat-16, ceh-20, hda-4, obr-3, acy-3, aex-3, snt-4, ras-1, F11E6.8, cwn-2, nhr-31, sad-1, exc-5, cnnm-1, vab-9, tni-4, mec-2, saeg-1, ldb-1, avr-14, bicd-1, tsp-15, sem-4, ham-2, uig-1,
unc-41, sng-1, kin-2, snf-11, marc-4, egl-30, rgl-1, ceh-6, goa-1, cca-1, fos-1, ZC190.4, hif-1, let-756, iff-2, zag-1, plc-1, unc-83, unc-10, snt-1, pha-4, klp-11, syd-1, kin-20, rtkn-1,
nsy-4, fkh-9, pptr-1, sup-12, egl-19, kin-29, tpa-1, svh-5, frm-2, Y67D8C.9, toca-1, gar-3, dsh-1, zak-1, crtc-1, rcan-1, cst-1, rei-2, flp-16, jmjd-3.1, dep-1, ric-3, ptb-1, nlg-1, mab-31,
unc-80, sol-1, unc-115, asd-2, gldi-7, nhx-5, nhr-49, camt-1, cpna-5, rhgf-2, egl-15, hlh-30, unc-47, smp-1, acy-1, sdn-1, klu-1, unc-13, tnt-3, kin-36, dhcr-7, snf-1, vab-3, ags-3, tag-343,
rgs-1, mig-15, frm-3, syd-2, unc-43, lrch-1, sup-37, shn-1, egl-44, nac-3, unc-73, daf-19, atgp-1, F47G4.4, apm-1, hlb-1, alg-1, unc-129, lin-1, pros-1, bug-1, efn-2, unc-9, unc-86, ptp-3,
unc-103, ceh-88, apl-1, ist-1, dyc-1, tag-180, soc-2, daf-16, rpl-11.2, set-30, C17H11.6, lin-39, mca-2, madd-2, sdpn-1, elt-3, elt-6, gid-2, ccb-1, tag-196, F43B10.1, tni-1, kal-1, twk-18, ksr-1,
his-71, dat-1, unc-36, mig-10, rfip-1, jph-1, ttx-1, pry-1, exc-7, dlk-1, plx-2, blmp-1, let-60, sym-2, unc-96, unc-6, clip-1, eff-1, ftt-2
